Organism: Homo sapiens
Source: ChEA3 tissue library, urinary
Content: genes co-expressed with the factor in samples of this tissue

Co-expressed genes (300):
ZNF81, ZNF417, MCM9, MON2, RP11-705C15.2, ZNF780B, CEP192, ZNF736, SMG1P3, SMG1P1, ALMS1, MGA, BIRC6, REV3L, LIMD1, RP11-1023L17.1, STXBP5, ZNF460, PGGT1B, ZNF790, ZNF808, SPG11, ZNF107, LONP2, VPS8,
DOP1A, ZNF780A, ZBTB40, ZNF518A, CTB-20D2.1, TAOK1, SMG1, VPS13B, ZNF573, THADA, ZNF33A, ZNF254, FBXL4, PFN1P2, ZNF407, NF1, RP11-252A24.2, POLR1HASP, MTERF1, GPATCH2L, DMXL2, ERCC6L2, RAB11FIP1P1, CTC-527H23.1, ZBTB37,
ZNF41, TULP4, OMG, LRRC37A16P, TAS2R64P, VPS13C, ZNF708, PUS7L, HELZ, AKAP11, JRK, ATG2B, ZNF33B, PIK3C3, ZNF586, SMCHD1, ZMYM2, BMS1P2, ZNF211, ZNF252P, ZNF776, SMG1P5, PCNX1, IPO5P1, TIGD1,
BPTF, LRRC37A17P, CPLANE1, ZNF507, MCTP2, LINS1, ZNF564, TAS2R15P, ZNF816, DMTF1, FAM219B, NHLRC2, ATF7IP, ALG10B, NUTM2B, ZNF587B, USP34, ZNF280D, PARP8, MCPH1, ZNF484, B4GALNT2, ZFYVE26, SMG1P4, TAS2R30,
KMT2C, ZNF611, SMG1P2, STXBP4, VPS13A, AC003989.4, WDR27, TMEM260, RP11-160A9.3, LRRC37A4P, DICER1, RAD51B, ATOSA, ZNF772, TBC1D2B, SHPRH, LCOR, CFAP44, RP11-177N22.2, ZNF846, HEATR5B, ARID2, TAF1, SCAF11, USP31,
SPICE1, UBR2, CLASP2, NBPF9, ERCC6, OGT, NBPF1, ZNF529, AQR, KRT18P31, ZZEF1, ZNF605, RIC1, ZNF140, PGAP1, ZNF292, RP11-337A23.5, ZNF224, ZNF543, ZFYVE16, HERC2P9, DOCK1, DST, MFAP3, ZDHHC21,
ZNF680, ZNF845, USP3, GS1-124K5.2, RELCH, WASH5P, CICP14, ZNF248, WDR7, RP5-1021I20.4, VPS13D, USP15, RP11-631M21.7, AC083875.2, MLH3, GARNL3, SPDYE5, ATM, AP004289.1, FBXW8, TAB3, ANKFY1, CTD-2566J3.2, USP45, AC006116.20,
TET2, LRRC37A2, DDX18P5, GTF2I, RBM12B, NUTM2D, TAS2R13, ZNF525, DLEU1, ZNF160, PRH2, ALOX12P2, ABCA5, NBPF12, TIMM23B, EIF4BP5, MLYCD, TEP1, MED23, CSPG4P12, NBPF3, LRRC37B, FANCC, RP11-274B21.1, PEX1,
DGKH, ZNF559-ZNF177, ZNF782, PIKFYVE, BLTP1, CACNB2, IRAG2, RICTOR, ZNF181, ZNF655, CYP19A1, SETMAR, ZNF37A, UGGT2, CEP152, GS1-165B14.2, UHRF2, MED13L, ZFP62, GAPDHP42, TOGARAM1, GTF2IP12, RP11-351O1.4, POLR2J2, SETX,
SZT2, ICE2, AC002543.2, NOTCH2NLA, DIP2C-AS1, LNPEP, INTS6, ZNF805, RP11-75A9.3, TYRO3P, ALG13, VDAC1P8, BCAS3, SPDYE1, CEP350, ZNF442, GPR22, ATR, ZFP30, SMG1P6, ZNF493, ARID1B, RAD52, CHD9, ESR2,
ZNF37BP, GANC, ZNF721, ZNF623, PSMD10P1, RABGAP1L, MYCBP2, RP11-124L9.1, VWA8, FDPSP7, DYNC1LI2, DENND4A, AP000769.1, MCC, RP11-231N9.1, DDHD1, TATDN2P2, CHD6, ZNF544, RP11-474L11.5, TASOR2, DCTN5, PTAR1, BMS1P22, CCSER1,
WDFY3, RBL2, TMEM181, AP004289.2, SLC2A3P4, ZNF562, ZNF546, ZNF235, ZNF75BP, ALG10, RP11-255H23.2, CEP295, TTC6, FRY, ACTR3C, ZNF792, AGO4, RP1-315G1.1, USP6NL, FBXO38, ZFP14, COX5BP3, LHX4, AP004290.1, CCDC144BP

Transcription factor: ZNF75D (zinc finger protein 75D)
